# dilated cardiomyopathy 1NN

Organism: Xenopus tropicalis
Source: Alliance of Genome Resources disease annotations
Evidence codes: IEA electronic annotation

A dilated cardiomyopathy that has material basis in mutation in the RAF1 gene on chromosome 3p25.

Associated genes (1):
- raf1 (Raf-1 proto-oncogene, serine/threonine kinase): implicated via orthology, IEA based on RAF1 (Hsa)

Identifier: DOID:0110432
Synonyms: CMD1NN
Parent terms: is a autosomal dominant disease; is a dilated cardiomyopathy
